Phenotype: abnormal septum morphology during vegetative growth
Species: Schizosaccharomyces pombe
Database: PomBase single-locus phenotype annotations
Description: A physical cellular phenotype observed in the vegetative growth phase of the life cycle in which the size, shape, or structure of the septum is abnormal.
Identifier: FYPO:0002023
Parent terms: is a abnormal septum during vegetative growth
Child terms with annotated genes: increased septum thickness (42); inviable elongated multinucleate vegetative cell with abnormal septum morphology (5); curved septum (4); decreased primary cell septum thickness (4); kinked septum (3); branched septum (4); inviable after spore germination, without cell division, abnormal septum morphology (4); decreased secondary cell septum thickness (2); incomplete septum (17); increased secondary cell septum thickness (4)

Genes whose perturbation gives this phenotype (27):
- acp1 (F-actin-capping protein alpha subunit): acp1delta (deletion, microscopy) PMID:15743909
- acp2 (F-actin-capping protein beta subunit acp2): acp2delta (deletion, microscopy) PMID:15743909
- act1 (actin): act1-67 (amino_acid_mutation, Not assayed or wild type, microscopy) PMID:10371213
- ain1 (alpha-actinin): ain1+ (wild_type, Overexpression, cell growth assay) PMID:11294907
- alg6 (glucosyltransferase Alg6): alg6delta (deletion, microscopy) PMID:23697806
- cdc12 (cytokinetic formin Cdc12): cdc12-112 (amino_acid_mutation, Not assayed or wild type, microscopy) PMID:15743909
- cdc3 (profilin): cdc3-124 (amino_acid_mutation, Not assayed or wild type, microscopy) PMID:8978670
- cdc4 (myosin II light chain cdc4): cdc4-8 (amino_acid_mutation, Not assayed or wild type, microscopy) PMID:14602073
- clc1 (clathrin light chain Clc1): clc1delta (deletion, microscopy) PMID:23977061; clc1+ (wild_type, Knockdown, microscopy) PMID:23977061
- cwg2 (geranylgeranyltransferase type 1 beta subunit Cwg2): cwg2delta (deletion, microscopy) PMID:9781874
- dre4 (splicing-associated factor Dre4): dre4-54 (partial_amino_acid_deletion, Not assayed or wild type, microscopy) PMID:15466421
- med18 (mediator complex subunit Med18): sep11-556 (unknown, Not assayed or wild type, microscopy) PMID:10392445
- med31 (mediator complex subunit Med31): sep10-412 (unknown, Not assayed or wild type, microscopy) PMID:10392445
- med8 (RNA polymerase II mediator complex subunit Med8): sep15-598 (unknown, Not assayed or wild type, microscopy) PMID:10392445
- meu29 (protein meu29): meu29delta (deletion, microscopy) PMID:23697806
- mid1 (anillin-related medial ring protein Mid1): mid1-deltaF (unknown, Not assayed or wild type, microscopy) PMID:15743909
- myo1 (myosin I myo1): myo1+ (wild_type, Overexpression, microscopy) PMID:19808887
- myo2 (myosin II heavy chain myo2): myo2-E1 (amino_acid_mutation, Not assayed or wild type, microscopy) PMID:15743909; myo2-E1 (amino_acid_mutation, Not assayed or wild type, microscopy) PMID:30928696; N-degron:myo2+ (fusion_or_chimera, Not assayed or wild type, microscopy) PMID:30928696
- mzt1 (putative mitotic spindle organizing protein Mzt1): mzt1+ (wild_type, Knockdown, microscopy) PMID:24006493
- plo1 (Polo kinase Plo1): plo1-DHK625AAA (amino_acid_mutation, Overexpression, microscopy) PMID:12615979; plo1-YQL508AAA (amino_acid_mutation, Overexpression, microscopy) PMID:12615979
- rga7 (Rho-type GTPase-activating protein Rga7): rga7delta (deletion, microscopy) PMID:27385337
- rlc1 (myosin II regulatory light chain Rlc1): rlc1delta (deletion, microscopy) PMID:11056543
- rng10 (protein Rng10): rng10delta (deletion, microscopy) PMID:27385337
- rng2 (IQ motif containing GTPase activating protein): rng2-CykFdelta (partial_amino_acid_deletion, Not assayed or wild type, microscopy) PMID:38041816; rng2-D5 (amino_acid_mutation, Not assayed or wild type, microscopy) PMID:15743909; rng2delta1-300 (partial_amino_acid_deletion, Not assayed or wild type, microscopy) PMID:38041816
- rsc58 (RSC complex subunit Rsc58): rsc58delta (deletion, microscopy) PMID:18622392
- spt8 (SAGA complex subunit Spt8): sep9-307 (partial_nucleotide_deletion, Not assayed or wild type, microscopy) PMID:10392445
- wip1 (CENP-W family protein Wip1): wip1delta (deletion, microscopy) PMID:21270388

Further genes annotated to more specific terms (63):
- adf1 (cofilin)
- ags1 (cell wall alpha-1,3-glucan synthase Ags1)
- arc1 (ARP2/3 actin-organizing complex WD repeat subunit Sop2)
- arp2 (ARP2/3 actin-organizing complex actin-related protein subunit Arp2)
- art1 (arrestin-related substrate adaptor for RhoGEF, Art1)
- asp1 (inositol hexakisphosphate kinase/inositol pyrophosphate synthase)
- bgs1 (primary septum and spore wall linear 1,3-beta-glucan synthase catalytic subunit Bgs1)
- bgs3 (cell wall 1,3-beta-glucan synthase catalytic subunit Bgs3)
- bgs4 (cell wall and secondary septum 1,6 branched 1,3-beta-glucan synthase catalytic subunit Bgs4)
- cbf11 (DNA-binding transcription factor, CBF1/Su(H)/LAG-1 family Cbf11)
- cdc15 (F-BAR domain protein Cdc15)
- clp1 (Cdc14 family protein phosphatase Clp1)
- crm1 (karyopherin/importin beta family nuclear export signal receptor Crm1)
- cut6 (acetyl-CoA/biotin carboxylase)
- efm2 (methyltransferase Rrg1)
- exg2 (glucan glucosidase exg2)
- fas2 (fatty acid synthase alpha subunit Fas2)
- fim1 (fimbrin)
- gef1 (RhoGEF for Cdc42 (Gef1))
- ghs2 (glucosidase)
- gpi1 (phosphatidylinositol N-acetylglucosaminyltransferase)
- grn1 (GTPase Grn1)
- hif2 (Set3 complex subunit Hif2)
- hos2 (class 1 histone deacetylase Hos2)
- imp2 (F-BAR domain protein Imp2)
- its3 (1-phosphatidylinositol-4-phosphate 5-kinase)
- kap109 (karyopherin/importin beta family nuclear export signal receptor Kap109)
- kap95 (karyopherin/importin beta family nuclear import signal receptor Kap95)
- klp5 (kinesin-8 family plus-end directed microtubule motor Klp5)
- lkh1 (dual-specificity)
- lsg1 (Lsk1 complex gamma subunit lsg1)
- lsk1 (P-TEFb-associated cyclin-dependent protein kinase Lsk1)
- mpg1 (mannose-1-phosphate guanyltransferase Mpg1)
- mrp1 (ncRNA)
- myp2 (Myo3-like myosin II heavy chain myp2)
- noc3 (Noc2p-Noc3p complex subunit Noc3)
- nup146 (nucleoporin, WD repeat Nup146)
- nup189 (nucleoporin Nup98 and Nup96)
- nup211 (nucleoporin nup211)
- ogm1 (ER membrane protein O-mannosyltransferase Ogm1)
- ogm4 (ER membrane O-mannosyltransferase Ogm4)
- par1 (serine/threonine protein phosphatase PP2A regulatory subunit B-56 Par1)
- pch1 (P-TEFB-associated cyclin T Pch1)
- pkd2 (plasma membrane TRP-like calcium ion channel Pkd2)
- pmk1 (MAP kinase Pmk1)
- pmr1 (P-type calcium transport ATPase Pmr1)
- pog1 (DNA polymerase)
- ppb1 (calcium-dependent serine/threonine protein phosphatase calcineurin catalytic subunit Ppb1)
- pxl1 (paxillin-like protein Pxl1)
- rga2 (putative Rho-type GTPase-activating protein Rga2)
- rho1 (Rho family GTPase Rho1)
- rho2 (Rho family GTPase Rho2)
- rng8 (protein Rng8)
- rng9 (protein Rng9)
- sbg1 (actinomyosin ring linker protein Sbg1)
- scd1 (RhoGEF Scd1)
- scw1 (RNA-binding protein Scw1)
- sec3 (exocyst complex subunit Sec3)
- skb15 (p21-activated protein kinase inhibitor Skb15)
- smi1 (beta-glucan synthase adaptor protein Smi1)
- SPOM_SPBC3H7.05C (uncharacterized protein)
- twf1 (twinfilin)
- ync13 (Munc family exocytic/endocytic regulator Ync13)
